# tRNA-2-methylthio-N(6)-dimethylallyladenosine(37) synthase activity

Organism: Macaca mulatta
Source: Gene Ontology annotations
Aspect: molecular function
Evidence codes: IBA biological aspect of ancestor; IEA electronic annotation

Catalysis of the reaction: N(6)-dimethylallyladenosine(37) in tRNA + [sulfur carrier]-SH + AH2 + 2 S-adenosyl-L-methionine = 2-methylsulfanyl-N(6)-dimethylallyladenosine(37) in tRNA + [sulfur carrier]-H + 5'-deoxyadenosine + L-methionine + A + S-adenosyl-L-homocysteine + 2 H+.

Genes annotated directly (1):
- CDK5RAP1 (CDK5 regulatory subunit associated protein 1): enables, IEA; IBA

Identifier: GO:0035597
Synonyms: i6A methylthiotransferase activity; N6-isopentenyladenosine methylthiotransferase activity; tRNA-2-methylthio-N(6)-dimethylallyladenosine synthase activity
Parent terms: is a methylthiotransferase activity; is a catalytic activity, acting on a tRNA
